microRNA set: UGCCCAG
Species: Sus scrofa
Database: miEAA, miRBase Seed family mature

microRNAs (1):
ssc-miR-4335
